PMC2635018__F1
Homo sapiens, Harmonizome dataset PFOCR Pathway Figure Associations 2023

Amino acid transporters and nutrient sensing mechanisms (Pathway Figure Optical Character Recognition, )

Study: PMC2635018
Link: https://pfocr.wikipathways.org/figures/PMC2635018__F1.html
Set type: pathway

Genes (7):
IRS1, IRS2, IRS4, PTEN, RHEB, TSC1, TSC2
